# establishment of spindle orientation

Organism: Sus scrofa
Source: Gene Ontology annotations
Aspect: biological process
Evidence codes: IBA biological aspect of ancestor

Any process that set the alignment of spindle relative to other cellular structures.

Genes annotated directly (1):
- LLGL2 (LLGL scribble cell polarity complex component 2): involved in, IBA

Further genes annotated to more specific terms (27):
CENPA, SKA1, GJA1, NUMA1, KAT5, SKA2, HTT, GPSM1, GPSM2, ARHGEF2, CDK5RAP2, UBXN2B, INPPL1, DCTN1, MISP, PAFAH1B1, NSFL1C, SPDL1, CCDC66, NDC80, PKHD1, HDAC3, MOS, ITGB1, ENKD1,
SKA3, ZW10

Identifier: GO:0051294
Synonyms: orienting of spindle; spindle orientation
Parent terms: is a establishment of spindle localization; part of establishment of cell polarity
Child terms with annotated genes: establishment of mitotic spindle orientation (23); establishment of meiotic spindle orientation (4)
